Set: PMC3097389__F1
Species: Homo sapiens
Database: Harmonizome dataset PFOCR Pathway Figure Associations 2024
Description: CoQ10 biosynthesis pathway (Pathway Figure Optical Character Recognition, )
Study: PMC3097389
Link: https://pfocr.wikipathways.org/figures/PMC3097389__F1.html
Set type: pathway
Association: protein-pathway associations extracted from figures in published literature
Measurement: association by literature curation

Genes (7):
COQ2, COQ3, COQ5, COQ6, COQ7, PDSS1, PDSS2
